Organism: Homo sapiens
Source: miEAA, miRPathDB GO Biological process mature

microRNAs (2):
hsa-miR-1-3p hsa-miR-125a-5p

microRNA set: protein hexamerization
